Transcription factor: ZNF660 (zinc finger protein 660)
Species: Homo sapiens
Database: ChEA3, ARCHS4 co-expression library
Content: the 300 genes whose expression follows the factor's most closely across public RNA-seq samples

Co-expressed genes (300):
PNPLA1, FAM90A4P, POLR3GP2, IFNWP4, NKX2-4, SPEM1, OR4C48P, LRRC74A, PSORS1C2, TRIL, DUX4L46, XRCC6P5, OR10AA1P, FAM90A10, EIF4E1B, PSORS1C1, CLEC4GP1, KRT18P38, PRR20A, PRR20B, PRR20D, PRR20E, USP17L9P, USP17L6P, PRR20C,
GLB1L, OR2AQ1P, IZUMO2, USP17L11, ZBTB8B, MTCP1, USP17L8, SLC60A2, POU4F3, POLR3K, FAM221A, OR7D2, SYT15, FAM90A12, DUX4L32, ZNF713, FRMPD3, ZBTB8A, TCF23, UGT3A1, AP4S1, BST1, ZNF793, CA5A, SLC1A7,
DUX4L21, CCDC122, USP17L7, HCAR1, ARPIN, NPFFR1, ZNF891, SCIMP, U2AF2, ZNF843, OLA1P3, ZNF774, ZNF850, MKNK2P1, SZRD1, LRRC37A5P, ZNF716, KIR3DX1, APH1A, EBPL, MCF2L2, USP17L15, ZNF556, GANAB, ZNF554,
UPF1, ISY1-RAB43, SPATA6L, TSLIG3C, RNFT2, MORN3, ZNF506, RAB35, ZNF665, LRRC59, PKD1L2, ATXN7L3, HTN1, RAB1B, GLB1L3, SEC61A1, TLL2, TRAPPC2, MOGS, ZNF431, SDF4, TRIM73, PCDHA4, MINK1, ACBD7,
MAGI2, NMNAT1, GPR156, HSD17B1, NOP9, SLC27A5, ASB3, KIF6, ZNF383, PRPF19, NUCB1, NICN1, TMEM212, ASPA, ZNF674, BLTP2, FAM90A24, SERHL2, MMS22L, MPV17L, INPPL1, PSPN, IGHEP1, CASD1, SPIRE2,
WDR1, FAM227A, FOXL2NB, P4HB, CFAP92, ZNF426, ZNF90, HDGF, PRR19, INTU, TAOK2, ZNF320, SLC26A8, CATSPERG, TMEM266, GTF2IRD2, ATP1A4, NACC1, ZNF835, EIF4G1, ASB18, ORC4, TRAF7, RAB5C, AKT1,
CFAP69, LRRC57, NELFB, HNRNPL, ZNF8, GEMIN6, PPP1R9B, FLII, PCDHB1, TCEANC2, FAM120A, YKT6, ZDHHC15, NFE2L1, ZNF829, NANOG, TLCD2, PCDHA9, F2RL3, PRELID3A, ARF3, PRKCSH, MGAT4B, CHMP4B, ZNF626,
POU5F2, CAPNS1, PDCD6IPP2, CCDC150, TMEM105, PRRC2A, ZNF737, CCNB3P1, GALR1, ZNF382, GNB2, PPP5D1P, MRPS17P1, LHFPL5, MOGAT3, DMC1, BAG6, EIF4H, MYH9, RPAP2, ZNF738, SLC35E3, CYSLTR1, GTF2IP7, ZBTB3,
AS3MT, NXNL2, PAAF1, SMG5, LASP1, UQCRHL, TPD52L2, ZNF70, TMEM238L, RPS6KA5, HINFP, TRMT9B, AGO3, RPS6P20, KCTD19, SLC14A2, CYP27C1, XKR9, ZNF99, ZNF814, SHISA9, HYKK, ZNF273, GNB1, ZNF557,
BCAS4, PDE4C, KCNV1, EIF4E, SH3BP5L, CCDC169, ARID2, PKM, WTIP, PCBD2, TMEM68, EFHC1, C5AR2, ADAMTSL3, CHRNA7, HDLBP, CNKSR3, RAD23B, PABPC1P13, SART1, ZDHHC5, KDM5C, DAND5, DNAJC5, SUZ12P1,
ODF2L, ZNF726, ADGRD2, PIGBOS1, ZNF785, CABP4, FGF13, ZFP14, COQ6, STMND1, USP5, SLC4A2, PCDHGA8, FAM228B, ACOT11, XPNPEP3, CPAMD8, ACTN4, P2RX5-TAX1BP3, TFE3, ZNF675, SMARCD2, TLN1, GRINA, TMEM213,
RBM22P2, TMEM259, FSIP2, CA5B, LAMP1, RILPL1, EEF2, ZNF724, CEP112, LINC02210, CHPF2, INTS1, ARHGAP42P4, CEACAM22P, LRRC74B, HNRNPUL2-BSCL2, EFCAB12, SLC9A4, FAM161A, BNIP3P28, MTND4P30, ARHGDIA, MGAT4C, TMC2, ZNF519
